Organism: Homo sapiens
Source: GenCC gene-disease validity submissions

Genes (1):
- PMPCB (peptidase, mitochondrial processing subunit beta): moderate (autosomal recessive, Ambry Genetics); moderate (autosomal recessive, Illumina) PMID:25970558 PMID:29576218; strong (autosomal recessive, Labcorp Genetics (formerly Invitae)) PMID:1920328 PMID:29576218; strong (autosomal recessive, PanelApp Australia) PMID:29576218; 2 more

Disease: multiple mitochondrial dysfunctions syndrome 6
Identifier: MONDO:0054785
